maturation of 5.8S rRNA
Macaca mulatta, Gene Ontology annotations

Any process involved in the maturation of a precursor 5.8S ribosomal RNA (rRNA) molecule into a mature 5.8S rRNA molecule.

Identifier: GO:0000460
Parent terms: is a rRNA processing
Child terms with annotated genes: maturation of 5.8S rRNA from tricistronic rRNA transcript (SSU-rRNA, 5.8S rRNA, LSU-rRNA) (30)
Aspect: biological process
Evidence codes: IBA biological aspect of ancestor; IEA electronic annotation

Genes annotated directly (2):
- MTREX (Mtr4 exosome RNA helicase): involved in, IBA; IEA
- MPHOSPH6 (M-phase phosphoprotein 6): involved in, IBA; IEA

Genes annotated directly: involved in, IBA (6):
A0A1D5Q151, A0A1D5RGU8, C1D, EIF6, LAS1L, MAK16

Genes annotated directly: involved in, IEA (6):
- BOP1 (BOP1 ribosomal biogenesis factor)
- ERI1 (exoribonuclease 1)
- EXOSC10 (exosome component 10)
- EXOSC4 (exosome component 4)
- NOL9 (nucleolar protein 9)
- PRKDC (protein kinase, DNA-activated, catalytic subunit)

Further genes annotated to more specific terms (26):
EXOSC1 URB1 RPP40 POP1 FCF1 A0A5F7ZBM1 A0A5F8ACZ9 EXOSC3 RCL1 EXOSC8 RRP15 EXOSC7 EXOSC2 WDR12 RRP9 PES1 ERI3 ABT1 RRS1 RPS21 FTSJ3 NSA2 ERI2 NOP9 EXOSC9
KRI1
